Structure: adult Malpighian tubule principal cell
Species: Drosophila melanogaster
Database: Alliance of Genome Resources curated wild-type expression
Description: Type I (principal) cell of the adult Malpighian tubule. These are found throughout the tubule and outnumber other cell types overall (Singh et al., 2007). They transport cations and organic solutes (Singh et al., 2007).
Identifier: FBbt:00005735
Synonyms: adult Malpighian tubule primary cell; adult Malpighian tubule Type I cell; adult PC
Parent terms: is a adult specialized Malpighian tubule cell; is a Malpighian tubule Type I cell
Child terms with annotated genes: adult Malpighian tubule principal cell of upper tubule (2)

Genes expressed here (17):
- hth (homothorax): (adult stage, in situ reporter) PMID:15345053
- sesB (stress-sensitive B): (adult stage, immunohistochemistry) PMID:20009008
- Irk3 (Inwardly rectifying potassium channel 3): (adult stage, RNA in situ) PMID:16169954
- Mvl (Malvolio): (adult stage, immunohistochemistry) PMID:16651563
- CapaR (Capability receptor): (adult stage, in situ reporter) PMID:31907321; (adult stage, immunohistochemistry) PMID:22253819
- Eglp4 (Entomoglyceroporin 4): (adult stage, immunohistochemistry) PMID:31907321
- Eglp2 (Entomoglyceroporin 2): (adult stage, immunohistochemistry) PMID:31907321
- bun (bunched): (adult stage, in situ reporter) PMID:15345053
- Ilp5 (Insulin-like peptide 5): (adult stage, RT-PCR) PMID:21572965; (adult stage, immunohistochemistry) PMID:21572965
- TkR99D (Tachykinin-like receptor at 99D): (adult stage, immunohistochemistry) PMID:21572965
- CG31272 (uncharacterized protein): (adult stage, in situ reporter) PMID:38336808
- pHCl-2 (pH-sensitive chloride channel 2): (third instar larval stage, in situ reporter) PMID:27172217
- Irk1 (Inwardly rectifying potassium channel 1): (adult stage, RNA in situ) PMID:16169954
- Dh31-R (Diuretic hormone 31 Receptor): (adult stage, immunohistochemistry) PMID:15781884
- ct (cut): (adult stage, immunohistochemistry) PMID:29714689
- pnt (pointed): (adult stage, in situ reporter) PMID:15345053
- Irk2 (Inwardly rectifying potassium channel 2): (adult stage, RNA in situ) PMID:16169954

Further genes annotated to more specific terms (1):
Uro
